MP_ABNORMAL_PANCREAS_DEVELOPMENT
Mus musculus, MSigDB 2026.2.Mm, Mammalian Phenotype Ontology

anomaly in the formation of the organ that secretes pancreatic juice into the duodenum and secretes glucagon and insulin into the bloodstream

Exact source: MP:0003934

Members (35):
Gcgr Isl1 Dll1 Slc25a20 Ptf1a Nkx2-2 Col4a2 Mafb Chtop Aldh1b1 Sec23b Hes1 Mnx1 Syt13 Cfap53 Onecut1 Hhip Spen Pcsk2 Nkx3-2 Fgfr2 Pdx1 Sel1l Tle3 Insm1
Zfp800 Manf Gdf11 Rpgrip1l Stard13 Morc2a Cacna1d Gt(ROSA)26Sor Pax6 Ildr2
